Compound: ICX5600086
Species: Homo sapiens
Database: Probes & Drugs

Targets (6):
- HTR1A (5-hydroxytryptamine receptor 1A): biochemical pActivity 6.82
- HTR3B (5-hydroxytryptamine receptor 3B): biochemical pActivity 8.27
- HTR2C (5-hydroxytryptamine receptor 2C): biochemical pActivity 5.55
- HTR1B (5-hydroxytryptamine receptor 1B): biochemical pActivity 6.78
- HTR2A (5-hydroxytryptamine receptor 2A): biochemical pActivity 6.31
- HTR3A (5-hydroxytryptamine receptor 3A): biochemical pActivity 8.27
